Organism: Homo sapiens
Source: Rat Genome Database disease ontology annotations
Further genes annotated only to more specific terms: 876
Evidence codes: EXP inferred from experiment; HEP high-throughput expression pattern; IAGP association of genotype and phenotype; IDA direct assay; IEP expression pattern; IGI genetic interaction; IMP mutant phenotype; ISO sequence orthology

Genes annotated directly (318):
- A2M: EXP from CTD PMID:26396155
- ABCB11: severity, IAGP PMID:29755014
- ABCB4 (ATP binding cassette subfamily B member 4): EXP from CTD PMID:18221819; IAGP from ClinVar PMID:25741868 | severity, IAGP PMID:18482588 | susceptibility, IAGP PMID:19467940
- ACE: IEP PMID:29085215 | severity, IAGP PMID:19456900 | treatment, ISO PMID:28822808; ISO PMID:29335866
- ACTA2: EXP from CTD PMID:24239723
- ADAMTS13: severity, IEP PMID:16689760
- ADAR: ameliorates, IAGP PMID:29018269
- ADIPOQ: severity, IEP PMID:16115302
- ADIPOR2 (adiponectin receptor 2): ISO PMID:17006986
- ADRA1A: EXP from CTD PMID:16782692
- AGER: IEP PMID:22669512
- AGT: EXP from CTD PMID:15613622; ISO PMID:21873937
- AHR: EXP from CTD PMID:29416063
- AKAP12: ISO PMID:23925424
- ALAD: EXP from CTD PMID:25226513; IEP PMID:6848403
- ALB (albumin): EXP from CTD PMID:17977396 | disease progression, IEP PMID:23285146
- ANKS6: EXP from CTD PMID:23793029
- APOA1: IEP PMID:27106140
- ARNT: EXP from CTD PMID:22271822
- ARRB1: EXP from CTD PMID:26396155
- ARRB2: EXP from CTD PMID:39197505; IEP PMID:17256744
- ASL: IAGP from ClinVar PMID:11747432
- ATG5: EXP from CTD PMID:33549628
- ATM: EXP from CTD PMID:36526012
- ATP7B: EXP from CTD PMID:25134866; IAGP from ClinVar PMID:25741868
- ATP8B1: IAGP from ClinVar
- AXIN1: IEP PMID:31514071
- AZGP1: HEP PMID:26902423; IEP PMID:22625427; ISO PMID:26902423
- AZIN1: IAGP PMID:21586232; IDA PMID:23291631
- BAMBI: EXP from CTD PMID:30097701
- BECN1: IEP PMID:22895779
- C1QB: EXP from CTD PMID:26396155
- C5: disease progression, IAGP PMID:15995705
- CASP3: ISO PMID:29105510
- CASP8: ISO PMID:29105510
- CASP9: ISO PMID:29105510
- CCL2: EXP from CTD PMID:20697377; ISO PMID:32626927
- CCL5: severity, IAGP PMID:20978355; IEP PMID:20978355; IEP PMID:28011329 | treatment, ISO PMID:28011329
- CCN2: EXP from CTD PMID:16652398 | ameliorates, ISO PMID:26946098; ISO PMID:36469291
- CCND2: IEP PMID:33320844
- CCR1: IEP PMID:19280268
- CD14: EXP from CTD PMID:20353583
- CD163: IEP PMID:26339412 | exacerbates, IEP PMID:24623375
- CD36: IEP PMID:22648712
- CD9: EXP from CTD PMID:26396155
- CDH1: EXP from CTD PMID:32659284
- CENPC: IDA PMID:25220385
- CHRM3: EXP from CTD PMID:20197374
- CLDN1: severity, IEP PMID:21620107
- CNR1: EXP from CTD PMID:11433348
- CNR2: EXP from CTD PMID:15765409
- COL1A1: EXP from CTD PMID:21863215
- COL1A2: EXP from CTD PMID:26396155
- COL3A1: EXP from CTD PMID:11167689
- COL5A2: EXP from CTD PMID:26396155
- COMMD1: EXP from CTD PMID:17919502
- CP: EXP from CTD PMID:25226513
- CPEB1: IEP PMID:26627607
- CPEB4: IEP PMID:26627607
- CRP: IEP PMID:21806828
- CSF1R: exacerbates, IEP PMID:26437001
- CTNNB1 (catenin beta 1): EXP from CTD PMID:21047994
- CXCL10: IEP PMID:11418676 | disease progression, IEP PMID:29105936 | severity, IEP PMID:28067328
- CXCL14: EXP from CTD PMID:33069761
- CXCL8: ISO from CTD PMID:15763341 | disease progression, IEP PMID:21731723
- CYBA: EXP from CTD PMID:25226513
- CYGB: ISO PMID:11320098; ISO PMID:16581302
- CYP1A2: EXP from CTD PMID:27565560
- CYP27A1: EXP from CTD PMID:24381012
- CYP2R1: EXP from CTD PMID:24381012
- CYP3A5: ISO PMID:17973928
- CYP4A11: EXP from CTD PMID:36368619
- DCDC2: IAGP from ClinVar PMID:25557784
- DGAT1 (diacylglycerol O-acyltransferase 1): treatment, ISO PMID:18000880
- DHCR7: EXP from CTD PMID:24381012
- DNMT1 (DNA methyltransferase 1): ISO PMID:24211420
- DRD4: disease progression, IAGP PMID:23298155
- EDN1: ISO PMID:20628429
- EGFR: severity, IEP PMID:28650518
- EGR1: ISO PMID:22292946
- ELN: severity, ISO PMID:22223197
- ENTPD2: IEP PMID:15651265
- EPHB2: ameliorates, ISO PMID:25784101
- F2: EXP from CTD PMID:10216089 | severity, IEP PMID:15726661; IEP PMID:29768734; IEP PMID:9863491
- F2R: EXP from CTD PMID:21037076
- F3: EXP from CTD PMID:10216089; ISO PMID:21037076 | severity, IEP PMID:9863491; ISO PMID:28883694 | treatment, IEP PMID:15946135; ISO PMID:34045968
- F5: EXP from CTD PMID:18485088 | disease progression, IEP PMID:10520855 | susceptibility, IAGP PMID:26226452
- FAH: IAGP from ClinVar PMID:11476670; IAGP from ClinVar PMID:23430822; ISO PMID:27510266
- FAM111B: IAGP from ClinVar PMID:25741868
- FARSB: IAGP from ClinVar
- FBN1: EXP from CTD PMID:26396155; ISO PMID:14661032
- FGF19 (fibroblast growth factor 19): ISO from CTD PMID:28673684
- FGF2: EXP from CTD PMID:17093919
- FGF7: EXP from CTD PMID:17692400
- FGFR2: EXP from CTD PMID:17692400
- FGFR4: IAGP PMID:25860955
- FLT1: EXP from CTD PMID:11981751; ISO PMID:11981751
- FOCAD: EXP from CTD PMID:35864190
- FOXO3: EXP from CTD PMID:33372984
- FUBP1: IEP PMID:25995247
- GC (GC vitamin D binding protein): EXP from CTD PMID:24381012
- GCH1 (GTP cyclohydrolase 1): ISO PMID:16799985
- GCLC: ISO PMID:22942279
- GDF1: disease progression, IEP PMID:36268984
- GGT1: IEP PMID:15997630 | disease progression, IEP PMID:27793641 | severity, IEP PMID:25254524
- GLI3: IEP PMID:32319630
- GLUL: severity, IEP PMID:30950843
- GOLM1: IEP PMID:21140449
- GP1BA: treatment, IEP PMID:31851564
- GPC3: IEP PMID:28801286
- GPT: severity, IEP PMID:30665287
- GRK2: IEP PMID:17256744; IEP PMID:23742775
- GSTM1 (glutathione S-transferase mu 1): IAGP PMID:26548378; ISO PMID:20141739
- GSTT1: IAGP PMID:26548378
- HDAC2: EXP from CTD PMID:27396813
- HFE: IAGP PMID:27816425
- HGF: EXP from CTD PMID:17097021
- HHIP: ISO PMID:19815628
- HIF1A: EXP from CTD PMID:36126797
- HLA-DPA1: severity, IAGP PMID:10203020
- HLA-DQA1 (major histocompatibility complex, class II, DQ alpha 1): susceptibility, IAGP PMID:17845309; IAGP PMID:23321320
- HLA-DQB1: susceptibility, IAGP PMID:11336748
- HLA-DRB1: susceptibility, IAGP PMID:11336748
- HNF4A: IEP PMID:20876809
- HP: IEP PMID:21806828
- HRAS: IEP PMID:7535324
- HSD11B2: EXP from CTD PMID:15199296
- ICAM1: ISO PMID:32626927 | susceptibility, IAGP PMID:18233990
- IDO2: EXP from CTD PMID:32289347
- IFNA1 (interferon alpha 1): EXP from CTD PMID:18665156
- IFNA2: treatment, IDA PMID:7646558
- IFNG: IMP PMID:12389079; ISO PMID:21664391
- IFNL3 (interferon lambda 3): treatment, IAGP PMID:23145809
- IFNL4 (interferon lambda 4 (gene/pseudogene)): disease progression, IAGP PMID:25740255 | treatment, IAGP PMID:29534310
- IGF1: EXP from CTD PMID:38685136
- IGF1R: susceptibility, IAGP PMID:24758241
- IGF2: severity, IEP PMID:28650518
- IGFBP1: EXP from CTD PMID:26396155
- IGFBP2: EXP from CTD PMID:26396155
- IL10: IAGP PMID:26909998 | severity, IAGP PMID:27660094
- IL18: IEP PMID:12462332; IEP PMID:19740312 | severity, IEP PMID:19740312
- IL18BP: disease progression, IEP PMID:12462332
- IL1B: ISO PMID:32626927
- IL2: treatment, ISO PMID:29698570
- IL21: exacerbates, IEP PMID:24611989
- IL27: IEP PMID:22230324
- IL33 (interleukin 33): severity, IEP PMID:31053540; ISO PMID:31200771
- IL33R: severity, ISO PMID:31200771
- IL6: EXP from CTD PMID:12830005
- IRF5: ISO PMID:27942586 | severity, IEP PMID:27942586
- ITGB6: disease progression, IEP PMID:18221819
- ITIH4: IEP PMID:24836184
- JAG1: IAGP from ClinVar PMID:11180599
- JAK1: treatment, ISO PMID:27439782
- JAK2: severity, IEP PMID:26385087
- JUND: EXP from CTD PMID:17133482
- KDR: disease progression, IEP PMID:27323788
- KIR3DS1 (killer cell immunoglobulin like receptor, three Ig domains and short cytoplasmic tail 1): IGI PMID:29032460 | severity, IAGP PMID:17445180
- KLF5: EXP from CTD PMID:33549628
- KLKB1: ISO PMID:14986822
- KRT18 (keratin 18): EXP from CTD PMID:20538000; IAGP PMID:9011570 | severity, IEP PMID:29023872
- KRT8: EXP from CTD PMID:20538000; IAGP PMID:11372009; IEP PMID:15368451
- LAMC2: EXP from CTD PMID:26396155
- LBP: ISO PMID:17918268
- LDLR: EXP from CTD PMID:36108984
- LGALS1: EXP from CTD PMID:26396155
- LGALS3: IEP PMID:16549783
- LGALS3BP: EXP from CTD PMID:26396155
- LOX: EXP from CTD PMID:26396155
- LOXL1: EXP from CTD PMID:30097701
- LPCAT1: treatment, ISO PMID:23851051
- LPCAT2: treatment, ISO PMID:23851051
- LUM: EXP from CTD PMID:26396155
- MAP1LC3A: IEP PMID:22895779
- MAPK14: exacerbates, ISO PMID:23271722
- MBL2: severity, IAGP PMID:20570631 | susceptibility, IAGP PMID:26857650
- METTL3: EXP from CTD PMID:37236586
- MGLL: EXP from CTD PMID:30301768
- MICAL2: EXP from CTD PMID:32659284
- MIR122: IEP PMID:27528885
- MIR126: IEP PMID:22574900
- MIR145: IEP PMID:27289031
- MIR146A (microRNA 146a): IEP PMID:25805734 | exacerbates, IEP PMID:31086599
- MIR152: IEP PMID:31258681
- MIR153-2: ISO from CTD PMID:22363424
- MIR155: IEP PMID:29420849
- MIR193A: IEP PMID:24330766
- MIR200A: ISO PMID:32319630
- MIR200B: treatment, ISO PMID:28634212
- MIR203B: ISO from CTD PMID:32659284
- MIR21: ameliorates, ISO PMID:26946098 | disease progression, IEP PMID:30147020; ISO PMID:20625373 | onset, ISO PMID:27320964 | treatment, ISO PMID:30419452
- MIR215: EXP from CTD PMID:22363424
- MIR221: ISO PMID:22267590
- MIR222: ISO PMID:22267590
- MIR223: IEP PMID:24595450; IEP PMID:25391771; IEP PMID:28646120 | severity, IEP PMID:28211229
- MIR29A: EXP from CTD PMID:38685136
- MIR29C (microRNA 29c): EXP from CTD PMID:22363424
- MIR302C: EXP from CTD PMID:22363424
- MIR30A: IEP PMID:29587268
- MIR30B: EXP from CTD PMID:22363424
- MIR30C1: ISO from CTD PMID:22363424
- MIR30C2: EXP from CTD PMID:22363424
- MIR345: EXP from CTD PMID:36126797
- MIR376C: EXP from CTD PMID:22363424
- MIR503: EXP from CTD PMID:22363424
- MIR764 (microRNA 764): EXP from CTD PMID:22363424
- MIR875: EXP from CTD PMID:31617598
- MIR885 (microRNA 885): EXP from CTD PMID:27738331
- MIR942: EXP from CTD PMID:30097701
- MKI67: EXP from CTD PMID:39716576
- MMP1: ISO PMID:16124044 | severity, ISO PMID:14606082
- MMP13: ISO PMID:21382168
- MMP2: EXP from CTD PMID:15763341 | treatment, ISO PMID:23411180
- MPO (myeloperoxidase): disease progression, IAGP PMID:19731237
- MRTFA: EXP from CTD PMID:33779332 | ameliorates, ISO PMID:26693892
- MTHFR: susceptibility, IAGP PMID:25987440
- MTTP (microsomal triglyceride transfer protein): IAGP from ClinVar PMID:25741868
- MUC17: ISO PMID:22172882
- MUC2: ISO PMID:22172882
- MYC: IEP PMID:23770341
- NFE2L2 (NFE2 like bZIP transcription factor 2): EXP from CTD PMID:23793039 | treatment, ISO PMID:22732220
- NOS3: ISO PMID:10535886 | treatment, ISO PMID:12759254
- NPC1 (NPC intracellular cholesterol transporter 1): EXP from CTD PMID:22216111
- NPPA: EXP from CTD PMID:15613622
- NPPB: IEP PMID:9350073 | severity, IEP PMID:23940514
- NQO1: treatment, ISO PMID:29078262
- NR1H4 (nuclear receptor subfamily 1 group H member 4): severity, ISO PMID:19418582 | treatment, ISO PMID:30308196
- P2RX7: EXP from CTD PMID:32721574
- PARP1 (poly(ADP-ribose) polymerase 1): IEP PMID:25755481
- PCOLCE: EXP from CTD PMID:26396155
- PDCD10: IEP PMID:32186778
- PDGFA: IAGP from ClinVar PMID:25741868
- PDGFB: ISO PMID:22407906; ISO PMID:22539040
- PDGFD: ISO PMID:17397961
- PDIA3: ISO PMID:24562544 | severity, IEP PMID:24562544
- PDIA6: IAGP from ClinVar PMID:25741868
- PECAM1: IEP PMID:22465620
- PEMT: EXP from CTD PMID:29416063
- PEX6: IAGP from ClinVar PMID:15542397; IAGP from ClinVar PMID:28492532
- PGF: IEP PMID:21520176
- PHKG2: IAGP PMID:9384616
- PIK3CG: treatment, ISO PMID:29323718
- PKHD1 (PKHD1 ciliary IPT domain containing fibrocystin/polyductin): ISO PMID:17519956
- PLAU: EXP from CTD PMID:18481824
- PLAUR (plasminogen activator, urokinase receptor): disease progression, IEP PMID:22098627
- PLOD2: EXP from CTD PMID:26396155
- PMM2: IAGP from ClinVar PMID:10571956
- PNPLA3: IAGP PMID:20648474 | disease progression, IAGP PMID:29674183 | severity, IAGP PMID:31377187
- POLG: IAGP from ClinVar PMID:11431686
- POSTN: EXP from CTD PMID:32344006
- POT1: IAGP from ClinVar PMID:25741868
- PTEN: EXP from CTD PMID:26023714; ISO PMID:31907686
- PTGS2: severity, IMP PMID:29109031
- PTN (pleiotrophin): ISO PMID:18381592
- PVT1 (Pvt1 oncogene): EXP from CTD PMID:38685136
- RAD50: treatment, ISO PMID:21893185
- RBP4: severity, IEP PMID:17337499
- REG3A: IEP PMID:10550309
- RELA: ISO PMID:32626927
- RELN: IEP PMID:18449964
- REN: EXP from CTD PMID:15613622
- RFXAP: IAGP from ClinVar PMID:22390233
- RGN: EXP from CTD PMID:25226513
- RGS2: ISO PMID:19003918
- SERPINA1: EXP from CTD PMID:20511674; IMP PMID:20522742
- SERPINA6: EXP from CTD PMID:25226513
- SERPINE1: susceptibility, IAGP PMID:25987440
- SERPING1: EXP from CTD PMID:26396155
- SERPINH1: EXP from CTD PMID:24321339 | disease progression, IEP PMID:24295791; IEP PMID:25111595; ISO PMID:31612672 | treatment, ISO PMID:24295791; ISO PMID:32410640
- SHC1: EXP from CTD PMID:32659284
- SLC13A4: EXP from CTD PMID:25226513
- SLC17A2 (solute carrier family 17 member 2): EXP from CTD PMID:25226513
- SLC22A8: EXP from CTD PMID:25226513
- SLC25A13: IAGP from ClinVar PMID:10369257
- SLC30A10: EXP from CTD PMID:22926781
- SLC6A4: susceptibility, IAGP PMID:11236836
- SMAD3: EXP from CTD PMID:21605584
- SMAD7 (SMAD family member 7): IEP PMID:25602745
- SMO: treatment, ISO PMID:22994359
- SOCS1: exacerbates, ISO PMID:30097285
- SOD2: EXP from CTD PMID:32659284 | disease progression, IAGP PMID:19731237
- SPAG9: IDA PMID:29344208
- SPARC: EXP from CTD PMID:23408952
- SPINT1: ISO PMID:15086199
- SPP1: EXP from CTD PMID:16221502
- STAT1: EXP from CTD PMID:17133483
- STAT3: ISO PMID:22687286
- TAGLN2: EXP from CTD PMID:25226513
- TFAM: EXP from CTD PMID:38241915
- TFPI (tissue factor pathway inhibitor): IDA PMID:23841464
- TGFB1: EXP from CTD PMID:21037076; IEP PMID:30686515
- TGFB2: IEP PMID:30686515
- TGFBR1: EXP from CTD PMID:28560358
- TGM2: severity, ISO PMID:31200771 | treatment, ISO PMID:31200771
- THBS1: EXP from CTD PMID:18407596
- THPO: IEP PMID:9794189
- TLR2: ISO PMID:24815695
- TLR3: susceptibility, IAGP PMID:26024592
- TLR4: IEP PMID:12610323; ISO PMID:27061671 | treatment, IEP PMID:20006396; ISO PMID:26809353; ISO PMID:32626927
- TMEM67: EXP from CTD PMID:19508969; IAGP from ClinVar PMID:19466712; IAGP from ClinVar PMID:19574260; 1 more
- TNF: EXP from CTD PMID:38685136; ISO PMID:32626927 | severity, IEP PMID:19695831
- TNFRSF1B: EXP from CTD PMID:20353583
- TRMU: IAGP from ClinVar PMID:19732863
- TRPM7 (transient receptor potential cation channel subfamily M member 7): EXP from CTD PMID:25150141
- TUG1: EXP from CTD PMID:37582412
- UNC93B1: EXP from CTD PMID:25226513
- VASH1: IEP PMID:24390792 | treatment, IDA PMID:24390792
- VCAM1: ISO PMID:32626927
- VDR: ISO PMID:23622244 | severity, IAGP PMID:30218108; IAGP PMID:30683615
- VEGFA: EXP from CTD PMID:11981751; IEP PMID:18544126; IEP PMID:26627607
- VEGFB: EXP from CTD PMID:39716576
- VEGFC: IEP PMID:18544126
- VIM: EXP from CTD PMID:25226513
- VTN (vitronectin): EXP from CTD PMID:26396155
- VWF (von Willebrand factor): IEP PMID:30609442; IEP PMID:31077821; IEP PMID:8477909 | treatment, IEP PMID:26972567
- WDR35: IAGP from ClinVar PMID:25741868; ISO PMID:18472094
- XRCC1: susceptibility, IAGP PMID:23454624; IAGP PMID:24018491; IAGP PMID:29935355
- YY1: IAGP from ClinVar PMID:25741868

Shown not to apply (2):
- ACE : no association, IAGP PMID:26681055
- IL10 : no association, IAGP PMID:26909998; IAGP PMID:27660094

Disease: liver cirrhosis
Liver disease in which the normal microcirculation, the gross vascular anatomy, and the hepatic architecture have been variably destroyed and altered with fibrous septa surrounding regenerated or regenerating parenchymal nodules.
Identifier: DOID:5082
Synonyms: cirrhosis; cirrhosis of liver; hepatic cirrhoses; Hepatic Cirrhosis; Hepatic Fibrosis; liver cirrhoses
Parent terms: is a liver disease; is a Fibrosis
Child terms with annotated genes: Alpers-Huttenlocher syndrome (4); hypermanganesemia with dystonia 1 (1); primary biliary cholangitis (115); alcoholic liver cirrhosis (54); Experimental Liver Cirrhosis (911); Banti's Syndrome (4); Cryptogenic Cirrhosis (1); HEPATORENOCARDIAC DEGENERATIVE FIBROSIS (1); Congenital Hepatic Fibrosis (5); Familial Cirrhosis (1)
